Organism: Homo sapiens
Source: KEA3, NetworKIN library
Content: substrates predicted by NetworKIN

Predicted substrates (59):
BCL2L11, BRAF, CARHSP1, CFTR, CREB1, CREBBP, CTNNB1, EDNRA, EGR1, EP300, FOXO1, FOXO3, FXYD1, GRB14, GSK3A, HTT, IKBKG, INSR, ITSN1, KCNJ1, KCNQ1, KPNA2, KPNA3, MAPK7, MAPKAP1,
MLLT3, MLST8, MTOR, NDRG1, NDRG2, NEDD4L, NEK6, NHERF1, NR3C2, PDK1, PDPK1, PIK3C2A, PIKFYVE, PLEK, PRR5, RICTOR, RPS6KB1, RPTOR, SLC12A3, SLC1A1, SLC1A3, SLC1A5, SLC1A6, SLC2A4, SLC3A2,
SLC9A3, SMARCC1, SMARCC2, SMG1, SRC, STAT1, TBC1D4, TRPV5, TSC2

Kinase: SGK1 (serum/glucocorticoid regulated kinase 1)
